# xenobiotic transport

Organism: Macaca mulatta
Source: Gene Ontology annotations
Aspect: biological process
Evidence codes: IBA biological aspect of ancestor; IEA electronic annotation; ISS sequence or structural similarity

The directed movement of a xenobiotic into, out of or within a cell, or between cells, by means of some agent such as a transporter or pore. A xenobiotic is a compound foreign to the organism exposed to it. It may be synthesized by another organism (like ampicilin) or it can be a synthetic chemical.

Genes annotated directly (2):
- ABCC1 (ATP binding cassette subfamily C member 1): involved in, IBA; IEA
- NR1I2 (nuclear receptor subfamily 1 group I member 2): involved in, IEA; ISS

Genes annotated directly: involved in, IEA (19):
- ABCC4 (ATP binding cassette subfamily C member 4)
- ABCC13 (ATP binding cassette subfamily C member 13)
- ABCC3 (ATP binding cassette subfamily C member 3)
- ABCC2 (ATP binding cassette subfamily C member 2)
- SLC7A5 (solute carrier family 7 member 5)
- GJA1 (gap junction protein alpha 1)
- SLC22A2 (solute carrier family 22 member 2)
- SLC22A1 (solute carrier family 22 member 1)
- SLC31A1 (solute carrier family 31 member 1)
- ABCA8 (ATP binding cassette subfamily A member 8)
- ABCG2 (ATP binding cassette subfamily G member 2)
- RALBP1 (ralA binding protein 1)
- ABCC10 (ATP binding cassette subfamily C member 10)
- ABCC5 (ATP binding cassette subfamily C member 5)
- ABCB5 (ATP binding cassette subfamily B member 5)
- SLC47A1 (solute carrier family 47 member 1)
- SLC22A3 (solute carrier family 22 member 3)
- ABCC11 (ATP binding cassette subfamily C member 11)
- ABCA3 (ATP binding cassette subfamily A member 3)

Further genes annotated to more specific terms (9):
- ABCB11 (ATP binding cassette subfamily B member 11)
- ATP8B1 (ATPase phospholipid transporting 8B1)
- ATRAID (all-trans retinoic acid induced differentiation factor)
- CDC50A (cell division cycle 50 P4-ATPase accessory subunit A)
- OSCP1 (organic solute carrier partner 1)
- SLC17A3 (solute carrier family 17 member 3)
- SLC37A3 (solute carrier family 37 member 3)
- SLC47A2 (solute carrier family 47 member 2)
- SLC67A1 (solute carrier family 67 member 1)

Identifier: GO:0042908
Parent terms: is a transport
Child terms with annotated genes: xenobiotic transmembrane transport (10); xenobiotic export from cell (9); xenobiotic transport across blood-brain barrier (2)
